Organism: Homo sapiens
Source: DSigDB
Evidence: Therapeutic Target Database

Inhibitor (11):
CCNB1, CCND1, CCNE1, CDK1, CDK2, CDK4, ERBB2, PRKCA, PRKCE, PRKCG, TEK

Compound: CHEMBL380598
